# dopamine biosynthetic process from tyrosine

Organism: Canis lupus familiaris
Source: Gene Ontology annotations
Aspect: biological process
Evidence codes: IBA biological aspect of ancestor; IEA electronic annotation

The chemical reactions and pathways resulting in the formation of dopamine (3,4-dihydroxyphenylethylamine) from L-tyrosine, via the metabolic precursor 3,4-dihydroxy-L-phenylalanine (L-dopa). Dopamine is a catecholamine neurotransmitter and a metabolic precursor of norepinephrine and epinephrine.

Genes annotated directly (1):
- TH (tyrosine hydroxylase): involved in, IBA; IEA

Identifier: GO:0006585
Synonyms: dopamine anabolism from tyrosine; dopamine formation from tyrosine; dopamine synthesis from tyrosine
Parent terms: is a dopamine biosynthetic process
